MP_ABNORMAL_PRIMITIVE_ENDODERM_MORPHOLOGY
Mus musculus, MSigDB 2026.2.Mm, Mammalian Phenotype Ontology

any structural anomaly of the transient thin monolayer of cuboidal cells that comprise the lower layer of the bilaminar embryonic disk; the hypoblast cells contribute to several extraembryonic structures, but do not contribute to the embryo

Exact source: MP:0011183

Members (22):
Dab2 Kif16b Exosc2 Gm20517 Rbbp4 Fgfr1 Znhit2 Zc3h4 Dctn6 Fgfr2 Lamc1 Atp2b1 Taf5 Sall4 Znhit1 Hnf1b Ugdh Gata6 Kansl3 Foxa2 Nanog Prim1
